Organism: Mus musculus
Source: miEAA, GO Annotations indirect mature

microRNAs (4):
- mmu-miR-692
- mmu-miR-223-3p
- mmu-miR-30e-5p
- mmu-miR-219a-5p

microRNA set: RNA polymerase III preinitiation complex assembly (GO:0070898)
